Organism: Mus musculus (genes given as human orthologs)
Source: Harmonizome dataset MPO Gene-Phenotype Associations
Set type: phenotype
Association: gene-phenotype associations from phenotyping studies of knockout mice
Measurement: association by various assays depending on phenotype

Genes (15):
TPO, LHX3, THRA, NCOR1, CGA, MED1, HPN, RUNX2, ABCA5, DUOX2, TSHR, GHR, TPST2, LEP, GLIS3

Set: decreased activity of thyroid
Link: http://www.informatics.jax.org/searches/Phat.cgi?id=MP:0003503
